Organism: Homo sapiens
Source: DSigDB
Evidence: text mining of abstracts

Genes named with it (4):
- CD274 (CD274 molecule): PMID 22233255, 22404607, 20586931, 20943073, 23458520
- CD8A (CD8 subunit alpha): PMID 23182457, 23458521, 20807412, 24626572, 20943073, 23458520
- MRPL23 (mitochondrial ribosomal protein L23): PMID 21748522, 22233255, 23458521, 22173154, 20943073, 23458520
- CD4 (CD4 molecule): PMID 22194934, 23182457, 23458521, 22570512, 24626572, 23458520

Compound: Telbivudine
